Ovarian cancer genes, dataset: 5041765f6f254163c19adc16e0593e8d
Homo sapiens, Enrichr library Enrichr Users Contributed Lists 2020

Set type: gene lists contributed by users
Resource: https://maayanlab.cloud/Enrichr

Genes (63):
BOLA1, SEMA6C, ATAD3B, ENSA, AURKAIP1, SETDB1, ADIPOR1, RAB3GAP2, CCDC18, OTUD7B, SLC44A3, CAPN2, TP53BP2, KLHL12, FCGR2A, S100A11, ATAD3A, S100A10, IARS2, SNX27, THEM4, AMY2A, MORN1, LINGO4, PIGV,
SZRD1, AMY1C, TMEM183BP, AMY1B, DPYD, ADCY10, GOLPH3L, CTSK, DUSP10, TAF1A, RNPC3, MMEL1, NECAP2, SDF4, PPFIA4, HES5, AMY1A, CAMTA1, KDM5B, ZNF326, TMEM183A, ARNT, HHIPL2, C2CD4D, TMEM278,
MRPL9, TTC34, GABPB2, BNIPL, MIA3, SRGAP2, PLCH2, SUSD4, ATAD3C, TTLL10, CTSS, AMY2B, CROCC
